# TANDUTINIB

Organism: Homo sapiens
Source: DGIdb

Targets (10):
- ACVR1 (activin A receptor type 1): DTC
- CLK4 (CDC like kinase 4): DTC
- CSF1R (colony stimulating factor 1 receptor): inhibitor; DTC, GuideToPharmacology
- FLT3 (fms related receptor tyrosine kinase 3): inhibitor; CIViC, ChEMBL, DTC, GuideToPharmacology, JAX-CKB, MyCancerGenome, TdgClinicalTrial
- FLT4 (fms related receptor tyrosine kinase 4): DTC
- ITK (IL2 inducible T cell kinase): DTC
- KIT (KIT proto-oncogene, receptor tyrosine kinase): inhibitor; ChEMBL, DTC, GuideToPharmacology, MyCancerGenome
- NTRK3 (neurotrophic receptor tyrosine kinase 3): DTC
- PDGFRA (platelet derived growth factor receptor alpha): inhibitor; DTC, MyCancerGenome
- PDGFRB (platelet derived growth factor receptor beta): inhibitor; ChEMBL, DTC, GuideToPharmacology, MyCancerGenome
